Set: PMC7733475-41525 2020 159 MOESM3 ESM.xlsx-top NMF IR-Unnamed 1 INSR
Species: Homo sapiens
Database: Enrichr library Rummagene kinases
Study: PMC7733475
Set type: gene sets mined from supplementary tables of open-access papers
Resource: https://rummagene.com/

Genes (23):
S100A13 PARP2 CPSF1 CALCOCO1 ABCC3 CDK10 CLK2 ATG4B RHBDF1 CIDEB PHKG2 TMEM63A HNRNPH1 ULK3 ACADVL SPSB3 USP34 QTRT1 CDK5RAP3 NBEAL2 SPPL2B PLXNB1 ANKZF1
